Organism: Drosophila melanogaster
Source: FlyEnrichr library GO Biological Process GeneRIF Predicted zscore
Set type: genes predicted for the term from their co-expression with genes already linked to it

Genes (72):
bun, Gprk2, Lrrk, g, Ask1, Fak, Rok, AGO1, gig, ewg, Csk, CG3632, skd, Itpr, klar, Pcf11, dlp, shn, Tnks, mbc, par-1, PDZ-GEF, mahe, dia, jvl,
wit, scrib, Sec16, rhea, PlexB, cno, wnd, Nf1, EcR, rictor, Pkn, kug, Ptp10D, Atg17, Sik3, Hcs, chif, Ubr3, Ptp4E, Gug, Dhc64C, fwd, rno, PlexA, DCP2,
spen, RhoGAPp190, Stat92E, Plp, Als2, Slik, chico, RhoGEF2, Ephrin, Rme-8, Bruce, tud, CenG1A, Rbcn-3A, Eph, enok, kis, Dys, DIP2, AP-1gamma, dlg1, mask

Set: protein kinase B signaling (GO:0043491)
